Organism: Homo sapiens
Source: DisGeNET, curated associations
Class: Neoplastic Process

Associated genes (95):
- EGFR (epidermal growth factor receptor): score 0.70; CGI, CTD; 1 papers
- TP53 (tumor protein p53): score 0.60; CTD; 1 papers
- WWOX (WW domain containing oxidoreductase): score 0.53; CTD, ORPHANET; 3 papers
- KDM6A (lysine demethylase 6A): score 0.52; CGI, CTD; 1 papers
- CTNNB1 (catenin beta 1): score 0.50; CGI; 0 papers
- PLCE1 (phospholipase C epsilon 1): score 0.50; CTD; 2 papers
- ADH1B (alcohol dehydrogenase 1B (class I), beta polypeptide): score 0.40; CTD; 1 papers
- ALDH2 (aldehyde dehydrogenase 2 family member): score 0.40; CTD; 2 papers
- ATP1B2 (ATPase Na+/K+ transporting subunit beta 2): score 0.40; CTD; 1 papers
- CCND1 (cyclin D1): score 0.40; CTD; 1 papers
- CALR (calreticulin): score 0.40; CTD; 1 papers
- CDKN1A (cyclin dependent kinase inhibitor 1A): score 0.40; CTD; 1 papers
- CDKN2A (cyclin dependent kinase inhibitor 2A): score 0.40; CTD; 1 papers
- HIF1A (hypoxia inducible factor 1 subunit alpha): score 0.40; CTD; 1 papers
- MGMT (O-6-methylguanine-DNA methyltransferase): score 0.40; CTD; 1 papers
- NFE2L2 (NFE2 like bZIP transcription factor 2): score 0.40; CTD; 1 papers
- PTGS2 (prostaglandin-endoperoxide synthase 2): score 0.40; CTD; 3 papers
- SOX2 (SRY-box transcription factor 2): score 0.40; CTD; 1 papers
- XRCC1 (X-ray repair cross complementing 1): score 0.40; CTD; 1 papers
- SLC52A3 (solute carrier family 52 member 3): score 0.40; CTD; 1 papers
- STING1 (stimulator of interferon response cGAMP interactor 1): score 0.40; CTD; 1 papers
- MALAT1 (metastasis associated lung adenocarcinoma transcript 1): score 0.40; CTD; 1 papers
- GSTT1 (glutathione S-transferase theta 1): score 0.39; CTD; 1 papers
- NOTCH1 (notch receptor 1): score 0.39; CTD; 1 papers
- LOXL2 (lysyl oxidase like 2): score 0.37; CTD; 1 papers
- HMGB1 (high mobility group box 1): score 0.36; CTD; 1 papers
- ANXA1 (annexin A1): score 0.35; CTD; 1 papers
- EP300 (EP300 lysine acetyltransferase): score 0.35; CTD; 2 papers
- MIR423 (microRNA 423): score 0.35; CTD; 1 papers
- CREBBP (CREB binding lysine acetyltransferase): score 0.34; CTD; 1 papers
- RB1 (RB transcriptional corepressor 1): score 0.34; CTD; 1 papers
- SOD2 (superoxide dismutase 2): score 0.34; CTD; 2 papers
- KMT2D (lysine methyltransferase 2D): score 0.34; CTD; 1 papers
- SLC39A6 (solute carrier family 39 member 6): score 0.34; CTD; 1 papers
- FBXW7 (F-box and WD repeat domain containing 7): score 0.34; CTD; 1 papers
- BUB1B (BUB1 mitotic checkpoint serine/threonine kinase B): score 0.33; CTD; 1 papers
- CYP2A6 (cytochrome P450 family 2 subfamily A member 6): score 0.33; CTD; 1 papers
- FAT1 (FAT atypical cadherin 1): score 0.33; CTD; 1 papers
- KRT19 (keratin 19): score 0.33; CTD; 1 papers
- SALL4 (spalt like transcription factor 4): score 0.33; CTD; 1 papers
- AJUBA (ajuba LIM protein): score 0.33; CTD; 1 papers
- TYMP (thymidine phosphorylase): score 0.32; CTD; 1 papers
- SFN (stratifin): score 0.32; CTD; 1 papers
- HSPA5 (heat shock protein family A (Hsp70) member 5): score 0.32; CTD; 1 papers
- KRT14 (keratin 14): score 0.32; CTD; 1 papers
- NOTCH2 (notch receptor 2): score 0.32; CTD; 1 papers
- PRDX1 (peroxiredoxin 1): score 0.32; CTD; 1 papers
- TGFBR2 (transforming growth factor beta receptor 2): score 0.32; ORPHANET; 1 papers
- TPM1 (tropomyosin 1): score 0.32; CTD; 1 papers
- TNFAIP8 (TNF alpha induced protein 8): score 0.32; CTD; 1 papers
- KMT2C (lysine methyltransferase 2C): score 0.32; CTD; 1 papers
- MIR217 (microRNA 217): score 0.32; CTD; 1 papers
- B2M (beta-2-microglobulin): score 0.31; CTD; 1 papers
- CA2 (carbonic anhydrase 2): score 0.31; CTD; 1 papers
- CFL1 (cofilin 1): score 0.31; CTD; 1 papers
- CLIC1 (CLIC family member 1): score 0.31; CTD; 1 papers
- ABCC2 (ATP binding cassette subfamily C member 2): score 0.31; CTD; 1 papers
- CRABP1 (cellular retinoic acid binding protein 1): score 0.31; CTD; 1 papers
- KRT13 (keratin 13): score 0.31; CTD; 1 papers
- KRT17 (keratin 17): score 0.31; CTD; 1 papers
- LTA (lymphotoxin alpha): score 0.31; CTD; 1 papers
- MAD2L1 (mitotic arrest deficient 2 like 1): score 0.31; CTD; 1 papers
- NOTCH3 (notch receptor 3): score 0.31; CTD; 1 papers
- PSME2 (proteasome activator subunit 2): score 0.31; CTD; 1 papers
- RNF6 (ring finger protein 6): score 0.31; ORPHANET; 1 papers
- TAGLN (transgelin): score 0.31; CTD; 1 papers
- CYP26B1 (cytochrome P450 family 26 subfamily B member 1): score 0.31; CTD; 1 papers
- HMGN5 (high mobility group nucleosome binding domain 5): score 0.31; CTD; 1 papers
- ADCYAP1 (adenylate cyclase activating polypeptide 1): score 0.30; CTD; 1 papers
- BLVRB (biliverdin reductase B): score 0.30; CTD; 1 papers
- CA1 (carbonic anhydrase 1): score 0.30; CTD; 1 papers
- CAPZA1 (capping actin protein of muscle Z-line subunit alpha 1): score 0.30; CTD; 1 papers
- CSTB (cystatin B): score 0.30; CTD; 1 papers
- FASN (fatty acid synthase): score 0.30; CTD; 1 papers
- FAT2 (FAT atypical cadherin 2): score 0.30; CTD; 1 papers
- FKBP1A (FKBP prolyl isomerase 1A): score 0.30; CTD; 1 papers
- GDI2 (GDP dissociation inhibitor 2): score 0.30; CTD; 1 papers
- GLO1 (glyoxalase I): score 0.30; CTD; 1 papers
- PFN1 (profilin 1): score 0.30; CTD; 1 papers
- PSME1 (proteasome activator subunit 1): score 0.30; CTD; 1 papers
- SERPINB3 (serpin family B member 3): score 0.30; CTD; 1 papers
- TCN2 (transcobalamin 2): score 0.30; CTD; 1 papers
- TNXB (tenascin XB): score 0.30; CTD; 1 papers
- TPI1 (triosephosphate isomerase 1): score 0.30; CTD; 1 papers
- TPM2 (tropomyosin 2): score 0.30; CTD; 1 papers
- H2BC14 (H2B clustered histone 14): score 0.30; CTD; 1 papers
- GSTO1 (glutathione S-transferase omega 1): score 0.30; CTD; 1 papers
- DLEC1 (DLEC1 cilia and flagella associated protein): score 0.30; ORPHANET; 1 papers
- DIDO1 (death inducer-obliterator 1): score 0.30; CTD; 1 papers
- VENTX (VENT homeobox): score 0.30; CTD; 1 papers
- CCHCR1 (coiled-coil alpha-helical rod protein 1): score 0.30; CTD; 1 papers
- FAT4 (FAT atypical cadherin 4): score 0.30; CTD; 1 papers
- TXNDC17 (thioredoxin domain containing 17): score 0.30; CTD; 1 papers
- FAT3 (FAT atypical cadherin 3): score 0.30; CTD; 1 papers
- ZCCHC12 (zinc finger CCHC-type containing 12): score 0.30; CTD; 1 papers

Disease: Squamous cell carcinoma of esophagus
UMLS: C0279626
